Organism: Homo sapiens
Source: miEAA, miRWalk GO mature

microRNAs (59):
- hsa-miR-375-3p
- hsa-miR-30d-5p
- hsa-miR-151a-3p
- hsa-miR-122-5p
- hsa-miR-98-5p
- hsa-miR-940
- hsa-miR-23b-3p
- hsa-miR-193b-3p
- hsa-miR-124-3p
- hsa-miR-100-5p
- hsa-miR-1301-3p
- hsa-miR-92b-3p
- hsa-miR-324-3p
- hsa-miR-7-5p
- hsa-miR-18a-3p
- hsa-miR-132-3p
- hsa-miR-331-3p
- hsa-miR-320a-3p
- hsa-miR-221-3p
- hsa-miR-30a-5p
- hsa-miR-505-3p
- hsa-miR-26b-5p
- hsa-let-7b-5p
- hsa-miR-615-3p
- hsa-miR-25-3p
- hsa-miR-93-5p
- hsa-miR-192-5p
- hsa-miR-128-3p
- hsa-miR-760
- hsa-miR-769-5p
- hsa-miR-744-5p
- hsa-miR-125b-5p
- hsa-miR-374b-5p
- hsa-miR-1229-3p
- hsa-miR-222-3p
- hsa-miR-324-5p
- hsa-miR-1-3p
- hsa-miR-183-5p
- hsa-miR-15b-5p
- hsa-miR-1303
- hsa-miR-30e-5p
- hsa-miR-92a-3p
- hsa-miR-877-3p
- hsa-miR-197-3p
- hsa-miR-92a-1-5p
- hsa-miR-191-5p
- hsa-miR-421
- hsa-miR-16-5p
- hsa-miR-18a-5p
- hsa-miR-182-5p
- hsa-miR-296-3p
- hsa-miR-149-5p
- hsa-miR-10b-5p
- hsa-miR-29b-3p
- hsa-miR-484
- hsa-miR-378a-3p
- hsa-miR-27a-3p
- hsa-miR-503-5p
- hsa-miR-155-5p

microRNA set: GO0042254 ribosome biogenesis
